Gene list: dendrite (GO:0030425)
Species: Caenorhabditis elegans
Database: WormEnrichr library GO Cellular Component GeneRIF
Set type: genes linked to the term through PubMed papers that mention both

Genes (67):
- acr-2 (Acetylcholine receptor subunit beta-type acr-2)
- aff-1 (Cell fusion protein aff-1)
- ani-1 (Anillin-like protein 1)
- arl-8 (ADP-ribosylation factor-like protein 8B)
- arr-1 (Beta-arrestin arr-1)
- cdk-1 (Cyclin-dependent kinase 1)
- cdk-8 (Cyclin-dependent kinase 8)
- ceh-14 (LIM/homeobox protein ceh-14)
- clr-1 (Receptor-type tyrosine-protein phosphatase;protein-tyrosine-phosphatase)
- dlk-1 (Mitogen-activated protein kinase kinase kinase dlk-1)
- dma-1 (LRRCT domain-containing protein)
- dpy-18 (Prolyl 4-hydroxylase subunit alpha-1)
- dsh-1 (DiSHevelled related)
- eff-1 (Protein kinase domain-containing protein)
- efk-1 (Eukaryotic elongation factor 2 kinase)
- egl-15 (Myoblast growth factor receptor egl-15;receptor protein-tyrosine kinase)
- fln-1 (Calponin-homology (CH) domain-containing protein;FiLamiN (actin binding protein) homolog)
- fntb-1 (Protein farnesyltransferase subunit beta)
- glb-5 (Globin domain-containing protein)
- hsp-1 (Heat shock protein hsp-1)
- hst-3.1 (Sulfotransferase domain-containing protein)
- hst-3.2 (Sulfotransferase domain-containing protein)
- ire-1 (Serine/threonine-protein kinase;non-specific serine/threonine protein kinase)
- kal-1 (WAP-type 'four-disulfide core)
- kpc-1 (Furin-like protease kpc-1)
- kvs-4 (BTB domain-containing protein;putative voltage-gated potassium channel subunit kvs-4)
- lect-2 (Leukocyte cell-derived chemotaxin-2 homolog)
- lin-44 (Abnormal cell lineage protein 44)
- lrk-1 (Leucine-rich repeat serine/threonine-protein kinase 1)
- mapk-15 (Mitogen-activated protein kinase 15)
- mec-12 (Detyrosinated tubulin alpha-3 chain)
- mec-7 (Tubulin beta-1 chain)
- mig-1 (Frizzled-4)
- mig-2 (Ras-related C3 botulinum toxin substrate 1;Signal recognition particle protein)
- mnr-1 (Menorin)
- nid-1 (Nidogen)
- nrx-1 (Neurexin-3-beta)
- pdl-1 (Phosphodiesterase delta-like protein)
- pkd-2 (Polycystin-2)
- ptl-1 (Microtubule-associated protein)
- ptrn-1 (Patronin (microtubule-binding protein) homolog)
- rab-10 (Ras-related protein Rab-10)
- rab-28 (Ras-related protein Rab-28)
- rhgf-1 (Guanine nucleotide exchange factor)
- rpm-1 (E3 ubiquitin-protein ligase rpm-1)
- sad-1 (Serine/threonine kinase SAD-1)
- sam-4 (BLOC-1-related complex subunit 5)
- sax-7 (Fibronectin type-III domain-containing protein;Neuroglian)
- sdn-1 (Syndecan;putative syndecan)
- spd-2 (Spindle-defective protein 2)
- sup-26 (RRM domain-containing protein)
- syd-2 (Liprin-alpha)
- unc-101 (AP-1 complex subunit mu-1-I;MHD domain-containing protein)
- unc-104 (Kinesin-like protein unc-104)
- unc-116 (Kinesin heavy chain)
- unc-16 (JNK-interacting protein)
- unc-23 (BAG domain-containing protein)
- unc-3 (Transcription factor unc-3)
- unc-33 (Amidohydrolase-related domain-containing protein;Protein unc-33)
- unc-40 (Netrin receptor unc-40)
- unc-43 (Calcium/calmodulin-dependent protein kinase II association-domain domain-containing protein;Calcium/calmodulin-dependent protein kinase type II)
- unc-5 (Netrin receptor unc-5)
- unc-52 (Basement membrane proteoglycan;Basement membrane-specific heparan sulfate proteoglycan core protein;Ig-like domain-containing protein)
- unc-53 (Adapter protein unc-53;Calponin-homology (CH) domain-containing protein)
- unc-6 (Netrin unc-6)
- unc-70 (Spectrin beta chain)
- vang-1 (Vang-like protein)
